Organism: Mus musculus
Source: miEAA, GO Annotations indirect mature

microRNAs (12):
- mmu-miR-1b-5p
- mmu-miR-297b-3p
- mmu-miR-324-3p
- mmu-miR-466a-3p
- mmu-miR-466b-3p
- mmu-miR-466c-3p
- mmu-miR-466d-3p
- mmu-miR-466e-3p
- mmu-miR-466f-3p
- mmu-miR-466p-3p
- mmu-miR-467f
- mmu-miR-467g

microRNA set: phosphatidylinositol 3-kinase complex, class IB (GO:0005944)
